Organism: Homo sapiens
Source: miEAA, GO Annotations indirect mature

microRNAs (248):
hsa-let-7e-5p, hsa-miR-106a-3p, hsa-miR-1207-3p, hsa-miR-122-5p, hsa-miR-1225-3p, hsa-miR-1227-3p, hsa-miR-1228-5p, hsa-miR-1233-3p, hsa-miR-124-3p, hsa-miR-1247-3p, hsa-miR-1248, hsa-miR-1252-5p, hsa-miR-125a-3p, hsa-miR-1273h-5p, hsa-miR-1277-5p, hsa-miR-128-3p, hsa-miR-1285-3p, hsa-miR-129-5p, hsa-miR-1291, hsa-miR-1295b-3p, hsa-miR-130a-3p, hsa-miR-130b-3p, hsa-miR-134-5p, hsa-miR-1343-3p, hsa-miR-137-3p,
hsa-miR-139-3p, hsa-miR-141-5p, hsa-miR-144-3p, hsa-miR-149-3p, hsa-miR-155-5p, hsa-miR-15b-5p, hsa-miR-1827, hsa-miR-183-5p, hsa-miR-190a-3p, hsa-miR-1910-3p, hsa-miR-192-5p, hsa-miR-193b-3p, hsa-miR-196a-3p, hsa-miR-203b-3p, hsa-miR-215-5p, hsa-miR-216a-3p, hsa-miR-216b-5p, hsa-miR-218-5p, hsa-miR-221-5p, hsa-miR-223-5p, hsa-miR-224-5p, hsa-miR-23a-3p, hsa-miR-2467-3p, hsa-miR-25-3p, hsa-miR-25-5p,
hsa-miR-26b-5p, hsa-miR-299-5p, hsa-miR-29b-2-5p, hsa-miR-301a-3p, hsa-miR-301b-3p, hsa-miR-3074-5p, hsa-miR-30b-3p, hsa-miR-3118, hsa-miR-3120-5p, hsa-miR-3124-3p, hsa-miR-3125, hsa-miR-3135b, hsa-miR-3149, hsa-miR-3160-3p, hsa-miR-3163, hsa-miR-3164, hsa-miR-3173-3p, hsa-miR-3185, hsa-miR-3187-5p, hsa-miR-3192-5p, hsa-miR-32-5p, hsa-miR-328-3p, hsa-miR-329-3p, hsa-miR-329-5p, hsa-miR-33a-3p,
hsa-miR-340-5p, hsa-miR-346, hsa-miR-3612, hsa-miR-3617-3p, hsa-miR-362-3p, hsa-miR-3622a-5p, hsa-miR-363-3p, hsa-miR-3652, hsa-miR-3664-5p, hsa-miR-3666, hsa-miR-367-3p, hsa-miR-3681-3p, hsa-miR-3689a-3p, hsa-miR-3689b-3p, hsa-miR-3689c, hsa-miR-377-5p, hsa-miR-378a-5p, hsa-miR-3916, hsa-miR-3928-3p, hsa-miR-3929, hsa-miR-3934-5p, hsa-miR-3940-3p, hsa-miR-3941, hsa-miR-410-3p, hsa-miR-4252,
hsa-miR-4257, hsa-miR-4268, hsa-miR-4295, hsa-miR-4310, hsa-miR-4311, hsa-miR-4423-3p, hsa-miR-4430, hsa-miR-4433a-3p, hsa-miR-4448, hsa-miR-4464, hsa-miR-4476, hsa-miR-4478, hsa-miR-4487, hsa-miR-4501, hsa-miR-4522, hsa-miR-4533, hsa-miR-4537, hsa-miR-454-3p, hsa-miR-455-3p, hsa-miR-4635, hsa-miR-4649-3p, hsa-miR-4680-5p, hsa-miR-4683, hsa-miR-4691-5p, hsa-miR-4709-3p,
hsa-miR-4717-3p, hsa-miR-4722-5p, hsa-miR-4728-5p, hsa-miR-4748, hsa-miR-4762-5p, hsa-miR-4768-3p, hsa-miR-4793-3p, hsa-miR-485-5p, hsa-miR-490-3p, hsa-miR-4999-3p, hsa-miR-5002-3p, hsa-miR-5003-3p, hsa-miR-500b-3p, hsa-miR-5011-5p, hsa-miR-504-3p, hsa-miR-508-5p, hsa-miR-5088-3p, hsa-miR-5089-5p, hsa-miR-511-3p, hsa-miR-513c-5p, hsa-miR-514b-5p, hsa-miR-5186, hsa-miR-5189-5p, hsa-miR-5197-3p, hsa-miR-5197-5p,
hsa-miR-541-3p, hsa-miR-542-3p, hsa-miR-548a-3p, hsa-miR-548ar-3p, hsa-miR-548az-3p, hsa-miR-548e-3p, hsa-miR-548e-5p, hsa-miR-548f-3p, hsa-miR-550b-2-5p, hsa-miR-558, hsa-miR-5582-3p, hsa-miR-5582-5p, hsa-miR-5589-3p, hsa-miR-5692a, hsa-miR-572, hsa-miR-592, hsa-miR-593-5p, hsa-miR-597-5p, hsa-miR-603, hsa-miR-6072, hsa-miR-6077, hsa-miR-6086, hsa-miR-612, hsa-miR-6128, hsa-miR-6134,
hsa-miR-615-3p, hsa-miR-619-5p, hsa-miR-6499-3p, hsa-miR-650, hsa-miR-6506-3p, hsa-miR-6506-5p, hsa-miR-6510-3p, hsa-miR-6511a-5p, hsa-miR-6512-3p, hsa-miR-6516-5p, hsa-miR-654-5p, hsa-miR-658, hsa-miR-659-3p, hsa-miR-661, hsa-miR-665, hsa-miR-6720-5p, hsa-miR-6742-3p, hsa-miR-6746-5p, hsa-miR-6749-3p, hsa-miR-6772-3p, hsa-miR-6775-3p, hsa-miR-6776-5p, hsa-miR-6779-5p, hsa-miR-6780a-5p, hsa-miR-6783-3p,
hsa-miR-6785-5p, hsa-miR-6790-3p, hsa-miR-6792-3p, hsa-miR-6799-5p, hsa-miR-6808-5p, hsa-miR-6820-3p, hsa-miR-6821-3p, hsa-miR-6835-3p, hsa-miR-6849-3p, hsa-miR-6851-3p, hsa-miR-6859-5p, hsa-miR-6860, hsa-miR-6867-5p, hsa-miR-6876-5p, hsa-miR-6883-5p, hsa-miR-6884-5p, hsa-miR-6888-3p, hsa-miR-6888-5p, hsa-miR-6891-3p, hsa-miR-6891-5p, hsa-miR-6893-5p, hsa-miR-6894-5p, hsa-miR-7106-5p, hsa-miR-7152-5p, hsa-miR-7154-3p,
hsa-miR-7157-5p, hsa-miR-7158-3p, hsa-miR-7160-5p, hsa-miR-7162-3p, hsa-miR-744-5p, hsa-miR-764, hsa-miR-765, hsa-miR-766-3p, hsa-miR-766-5p, hsa-miR-767-5p, hsa-miR-7703, hsa-miR-7847-3p, hsa-miR-7851-3p, hsa-miR-7854-3p, hsa-miR-8066, hsa-miR-8068, hsa-miR-8073, hsa-miR-8485, hsa-miR-92a-3p, hsa-miR-92b-3p, hsa-miR-939-3p, hsa-miR-940, hsa-miR-96-5p

microRNA set: telomeric D-loop disassembly (GO:0061820)
